Organism: Mus musculus
Source: miEAA, SM2miR mature

microRNAs (95):
- mmu-let-7d-3p
- mmu-miR-106b-5p
- mmu-miR-10a-5p
- mmu-miR-124-3p
- mmu-miR-126a-3p
- mmu-miR-128-3p
- mmu-miR-129-2-3p
- mmu-miR-130a-3p
- mmu-miR-133a-3p
- mmu-miR-133a-5p
- mmu-miR-134-5p
- mmu-miR-135b-5p
- mmu-miR-144-3p
- mmu-miR-146b-5p
- mmu-miR-148a-3p
- mmu-miR-153-3p
- mmu-miR-15a-5p
- mmu-miR-181a-1-3p
- mmu-miR-181b-5p
- mmu-miR-181c-5p
- mmu-miR-188-5p
- mmu-miR-18a-5p
- mmu-miR-194-5p
- mmu-miR-200c-3p
- mmu-miR-207
- mmu-miR-212-3p
- mmu-miR-216b-5p
- mmu-miR-223-3p
- mmu-miR-24-1-5p
- mmu-miR-294-3p
- mmu-miR-299a-3p
- mmu-miR-29c-3p
- mmu-miR-302c-3p
- mmu-miR-30b-5p
- mmu-miR-30e-5p
- mmu-miR-32-5p
- mmu-miR-322-5p
- mmu-miR-323-3p
- mmu-miR-328-3p
- mmu-miR-329-3p
- mmu-miR-330-3p
- mmu-miR-337-3p
- mmu-miR-338-3p
- mmu-miR-341-3p
- mmu-miR-344-3p
- mmu-miR-346-5p
- mmu-miR-362-5p
- mmu-miR-369-3p
- mmu-miR-376b-5p
- mmu-miR-379-5p
- mmu-miR-381-3p
- mmu-miR-410-3p
- mmu-miR-411-5p
- mmu-miR-449a-5p
- mmu-miR-450b-3p
- mmu-miR-450b-5p
- mmu-miR-451a
- mmu-miR-452-5p
- mmu-miR-455-5p
- mmu-miR-467a-5p
- mmu-miR-470-5p
- mmu-miR-471-5p
- mmu-miR-483-5p
- mmu-miR-487b-3p
- mmu-miR-489-3p
- mmu-miR-490-3p
- mmu-miR-494-3p
- mmu-miR-497a-5p
- mmu-miR-505-3p
- mmu-miR-540-3p
- mmu-miR-542-5p
- mmu-miR-551b-3p
- mmu-miR-666-5p
- mmu-miR-669a-5p
- mmu-miR-669c-5p
- mmu-miR-675-3p
- mmu-miR-675-5p
- mmu-miR-676-3p
- mmu-miR-679-5p
- mmu-miR-682
- mmu-miR-683
- mmu-miR-694
- mmu-miR-700-3p
- mmu-miR-703
- mmu-miR-706
- mmu-miR-707
- mmu-miR-719
- mmu-miR-758-3p
- mmu-miR-761
- mmu-miR-762
- mmu-miR-764-5p
- mmu-miR-804
- mmu-miR-9-3p
- mmu-miR-96-5p
- mmu-miR-99a-5p

microRNA set: Reversine
